Gene list: MIBEFRADIL-UP SARS-COV-2-S3-3
Species: Homo sapiens
Database: Enrichr library Enrichr Users Contributed Lists 2020
Set type: gene lists contributed by users
Resource: https://maayanlab.cloud/Enrichr

Down-regulated or lower (70):
FLII, PRODH, NBEAL2, VEGFB, SNX8, WDR81, PACS2, IQGAP3, CCDC78, ULK3, DDIT3, AHNAK, GNPDA1, SQSTM1, LSS, KCNAB2, NAGLU, PLEKHM1, NUPR1, NEU1, IL3RA, FLCN, CLCN7, WBP2, WASH3P,
UAP1L1, AP5Z1, SAT2, PGPEP1, FASN, WASH4P, STX3, NAV2, SLC38A7, COL7A1, RRAGD, L3MBTL1, PAPLN, HAPLN3, ALDH3B1, ATP6V0D1, WASHC1, MLXIP, OSGIN1, SREBF1, AHNAK2, AMDHD2, ZFYVE26, NEU4, HS1BP3,
YPEL1, CTSD, SLC39A13, BCAT2, TCN2, MVK, WASH6P, TOLLIP, RNF185, SLC9A3, NUDT14, MXD3, HPS1, DDX39A, PPP1R15A, WASH2P, SNN, COL27A1, PLEKHA7, VAT1
